# TGFB1

Organism: Homo sapiens
Source: miEAA, TransmiR Transcription factors precursor

microRNAs (28):
- hsa-let-7d
- hsa-mir-122
- hsa-mir-141
- hsa-mir-143
- hsa-mir-145
- hsa-mir-146a
- hsa-mir-155
- hsa-mir-181b-1
- hsa-mir-181b-2
- hsa-mir-192
- hsa-mir-200a
- hsa-mir-200b
- hsa-mir-200c
- hsa-mir-205
- hsa-mir-21
- hsa-mir-215
- hsa-mir-216a
- hsa-mir-217
- hsa-mir-224
- hsa-mir-23a
- hsa-mir-27a
- hsa-mir-29a
- hsa-mir-421
- hsa-mir-424
- hsa-mir-429
- hsa-mir-433
- hsa-mir-503
- hsa-mir-509-1
